sulfide:quinone oxidoreductase activity
Aspergillus nidulans FGSC A4, Gene Ontology annotations

Catalysis of the reaction: H2S (hydrogen sulfide) + a quinone = S0 (sulfane sulfur) + a hydroquinone.

Identifier: GO:0070224
Synonyms: sulfide-quinone reductase activity; sulphide:quinone oxidoreductase activity
Parent terms: is a oxidoreductase activity, acting on a sulfur group of donors, quinone or similar compound as acceptor
Aspect: molecular function
Evidence codes: IBA biological aspect of ancestor

Genes annotated directly (2):
- ANIA_01825 (NAD(P)/FAD-dependent oxidoreductase): enables, IBA
- ANIA_08346 (uncharacterized protein): enables, IBA
